PMC9838129-JEV2-11-12272-s003.xlsx-significant In P15 KIT-EVs-Gene Names KIT
Homo sapiens, Enrichr library Rummagene kinases

Study: PMC9838129
Set type: gene sets mined from supplementary tables of open-access papers
Resource: https://rummagene.com/

Genes (218):
ARHGAP25, ARF4, PPP2R1A, PDCD10, F11R, GNB2, FCGR2A, LAT, ADAM9, ARHGAP18, TMBIM1, AIDA, ATP1B3, TNIK, GNAI2, RAP1A, CDC42, PLEKHO2, SIGLEC6, FCGR2B, SPN, RASAL3, ZC3HAV1, EPB41L1, SNX2,
GNG2, DNPEP, TESC, KPNA2, EPB41L2, SCRIB, ZDHHC5, AFDN, DDB1, GSTO1, PCBP1, YES1, GPX4, TNFRSF14, CADM1, ANXA7, NCS1, ADD3, GRK6, CD82, YARS1, YKT6, PYCARD, IL6ST, RRAS,
MAP4K4, RP2, WASF2, LASP1, GRB2, RHOG, IPO5, PTPRA, SLC16A1, FAH, SYK, RANGAP1, KIF23, PLEK, DARS1, BSG, EFHD2, GNAS, RENBP, CSK, ENPP3, PRKCA, PLXNB2, AHNAK, ATP2B1,
TMC6, USP5, CD151, GNA11, TYK2, IGF2R, MPP1, YWHAH, PSMA5, STK26, BASP1, SLC12A7, GOLGA7, LAIR1, DSTN, PRC1, TRPV2, PLAUR, PLEKHF2, GNB1, CLIC4, SVIP, ITGAV, KIT, LIMS1,
PGM1, PSAT1, PIP5K1A, STAT3, TMEM154, OXSR1, ALDH9A1, FKBP4, LYN, LAT2, CAB39, SLC29A1, SNAP23, EHD1, DOCK10, KPNB1, RDX, MSRA, RACGAP1, ACSL4, EPB41, SEPTIN11, CD44, VCL, ARPC5L,
ANXA5, CNP, ATG3, NCK1, PI4KA, JAK1, FMNL1, RAP1B, GNA13, PSMC2, ITGA5, WDR48, STXBP5, DBNL, GPRC5C, YWHAB, RAB8A, COTL1, ESD, FCGR2C, CLDND1, ITGA2, HINT3, OSBP, DDAH2,
REPS1, JAM3, CYFIP1, PSMB1, KRAS, WAS, UBE2M, PDIA4, ITGA2B, RPS19, PPM1H, S100A11, VANGL1, SRGAP2, PAG1, CDC50A, TXNDC17, DIP2B, SLC7A5, GPSM3, RAB35, LAIR2, RAP1BL, FLNA, VAT1,
SEPTIN9, ANTXR2, GNAI3, GLIPR2, TAOK3, PA2G4, RFTN1, ADD1, OTUB1, CD99, EHD2, EPHB1, ICAM1, CD59, S100A4, CD33, ITGB1, ANPEP, NRAS, TBXT, PGLS, ARF6, VWA5A, DYNC1I2, ATP1A1,
IL10RB, IST1, PSMA7, MYO1C, CAND1, SLC3A2, AARS1, CYRIB, NECTIN2, PHGDH, STX4, JAG1, PSME2, FGR, CDC42EP4, FLOT1, ATP2B4, ABCC1
